Organism: Mus musculus
Source: Rat Genome Database disease ontology annotations
Evidence codes: IAGP association of genotype and phenotype; ISO sequence orthology

Genes annotated directly (1):
- Msrb3 (methionine sulfoxide reductase B3): IAGP from MouseDO; ISO from OMIM; ISO from ClinVar PMID:24033266

Disease: autosomal recessive nonsyndromic deafness 74
An autosomal recessive nonsyndromic deafness that has material basis in mutation in the MSRB3 gene on chromosome 12q14.
Identifier: DOID:0110523
Synonyms: autosomal recessive deafness 74; AUTOSOMAL RECESSIVE NONSYNDROMIC HEARING LOSS 74; DFNB74; MSRB3-RELATED CONDITION
Parent terms: is a autosomal recessive nonsyndromic deafness
